PMC9627674-EMBJ-41-e111338-s015.xlsx-ETVs Double KD DE Gene list-Unnamed 0 AR
Homo sapiens, Enrichr library Rummagene transcription factors

Study: PMC9627674
Set type: gene sets mined from supplementary tables of open-access papers
Resource: https://rummagene.com/

Genes (40):
- BIRC3 (baculoviral IAP repeat containing 3)
- SAA1 (serum amyloid A1)
- LFNG (LFNG O-fucosylpeptide 3-beta-N-acetylglucosaminyltransferase)
- LCN2 (lipocalin 2)
- DNAH5 (dynein axonemal heavy chain 5)
- HDAC9 (histone deacetylase 9)
- SCN7A (sodium voltage-gated channel alpha subunit 7)
- ETV5 (ETS variant transcription factor 5)
- CENPE (centromere protein E)
- TNS4 (tensin 4)
- SAPCD2 (suppressor APC domain containing 2)
- BUB1B (BUB1 mitotic checkpoint serine/threonine kinase B)
- MUC6 (mucin 6, oligomeric mucus/gel-forming (gene/pseudogene))
- CXCL5 (C-X-C motif chemokine ligand 5)
- PLAU (plasminogen activator, urokinase)
- SLC1A3 (solute carrier family 1 member 3)
- CDC20 (cell division cycle 20)
- TACR3 (tachykinin receptor 3)
- SHISA2 (shisa family member 2)
- LMNB1 (lamin B1)
- PFAS (phosphoribosylformylglycinamidine synthase)
- KYNU (kynureninase)
- NT5DC2 (5'-nucleotidase domain containing 2)
- HPDL (4-hydroxyphenylpyruvate dioxygenase like)
- RGS5 (regulator of G protein signaling 5)
- ETV4 (ETS variant transcription factor 4)
- VNN1 (vanin 1)
- SAA2 (serum amyloid A2)
- PLK1 (polo like kinase 1)
- PDZK1IP1 (PDZK1 interacting protein 1)
- BIRC5 (baculoviral IAP repeat containing 5)
- MCM2 (minichromosome maintenance complex component 2)
- COL28A1 (collagen type XXVIII alpha 1 chain)
- COL4A2 (collagen type IV alpha 2 chain)
- INPP4B (inositol polyphosphate-4-phosphatase type II B)
- CXCL6 (C-X-C motif chemokine ligand 6)
- NUP210 (nucleoporin 210)
- WSCD1 (WSC domain sialate O sulfotransferase 1)
- AQP5 (aquaporin 5)
- ADTRP (androgen dependent TFPI regulating protein)
